# L-glutamine import across plasma membrane

Organism: Gallus gallus
Source: Gene Ontology annotations
Aspect: biological process
Evidence codes: IEA electronic annotation; ISS sequence or structural similarity

The directed movement of L-glutamine from outside of a cell, across the plasma membrane and into the cytosol.

Genes annotated directly (2):
- SLC38A1 (solute carrier family 38 member 1): involved in, IEA
- SLC38A2 (solute carrier family 38 member 2): involved in, ISS

Identifier: GO:1903803
Synonyms: L-glutamine import into cell; L-glutamine uptake
Parent terms: is a L-glutamine transport; is a amino acid import across plasma membrane; is a L-alpha-amino acid transmembrane transport
